regulation of mast cell apoptotic process (GO:0033025)
Mus musculus, miEAA, GO Annotations indirect mature

microRNAs (2):
- mmu-miR-124-3p
- mmu-miR-17-5p
